Organism: Mus musculus
Source: miEAA, miRBase Seed family mature

microRNAs (1):
mmu-miR-7022-3p

microRNA set: CAAGCCU
